impaired skeletal muscle contractility
Mus musculus, Mouse Genome Informatics, Mammalian Phenotype annotations of single-gene genotypes

inability or reduced ability of the skeletal muscle to shorten or to develop increased tension

Identifier: MP:0002841
Synonyms: impaired striated muscle contractility
Parent terms: is a impaired muscle contractility

Genes whose perturbation gives this phenotype (45):
- Actmap (actin maturation protease): Actmap<em1Nki>/Actmap<em1Nki> PMID:36173861
- Ank1 (ankyrin 1, erythroid): Ank1<tm1Vso>/Ank1<tm1Vso> PMID:25354526
- Ark2n (arkadia (RNF111) N-terminal like PKA signaling regulator 2N): Ark2n<em1Wehi>/Ark2n<em1Wehi> PMID:35882232
- Atp2a1 (ATPase, Ca++ transporting, cardiac muscle, fast twitch 1): Atp2a1<tm1Dhm>/Atp2a1<tm1Dhm> PMID:12556521
- Cacna1s (calcium channel, voltage-dependent, L type, alpha 1S subunit): Cacna1s<mdg>/Cacna1s<mdg> PMID:8143864; Cacna1s<mdg>/Cacna1s<mdg> PMID:4738109; Cacna1s<tm1.1Arte>/Cacna1s<tm1.1Arte> PMID:26965373
- Cacnb1 (calcium channel, voltage-dependent, beta 1 subunit): Cacnb1<tm1Rgg>/Cacnb1<tm1Rgg> PMID:8943043
- Casq1 (calsequestrin 1): Casq1<Gt(OST82566)Lex>/Casq1<Gt(OST82566)Lex> PMID:17627988
- Chrne (cholinergic receptor, nicotinic, epsilon polypeptide): Chrne<tm1Vwi>/Chrne<tm1Vwi> PMID:8917583; Chrne<tm2Vwi>/Chrne<tm2Vwi> PMID:22178625
- Cisd2 (CDGSH iron sulfur domain 2): Cisd2<Gt(XS0445)Wtsi>/Cisd2<Gt(XS0445)Wtsi> PMID:22343142
- Ckm (creatine kinase, muscle): Ckm<tm1Bew>/Ckm<tm1Bew> PMID:8090775; Ckm<tm2Bew>/Ckm<tm2Bew> PMID:8090775; Ckm<tm1Bew>/Ckm<tm2Bew> PMID:8090775
- Clcn1 (chloride channel, voltage-sensitive 1): Clcn1<adr>/Clcn1<adr> PMID:2453798
- Col6a1 (collagen, type VI, alpha 1): Col6a1<tm1Gmb>/Col6a1<tm1Gmb> PMID:14625552; Col6a1<tm1Sngi>/Col6a1<tm1Sngi> PMID:28043812
- Col6a3 (collagen, type VI, alpha 3): Col6a3<tm2.1Chu>/Col6a3<+> PMID:24563484
- Des (desmin): Des<tm1.1Ccrs>/Des<tm1.1Ccrs> PMID:25394388
- Dmd (dystrophin, muscular dystrophy): Dmd<mdx>/Dmd<mdx> PMID:26566673; Dmd<mdx>/Y PMID:21893021; Dmd<mdx-5Cv>/Y PMID:21893021; 1 more
- Dmpk (dystrophia myotonica-protein kinase): Dmpk<tm1Rdd>/Dmpk<tm1Rdd> PMID:8673132; Dmpk<tm1Rdd>/Dmpk<+> PMID:8673132
- Dnajb4 (DnaJ heat shock protein family (Hsp40) member B4): Dnajb4<em1Sngi>/Dnajb4<+> PMID:36512060; Dnajb4<em2Sngi>/Dnajb4<em2Sngi> PMID:36512060
- Dst (dystonin): Dst<Tg4>/Dst<Tg4> PMID:10357897
- Foxj3 (forkhead box J3): Foxj3<Gt(XL913)Byg>/Foxj3<Gt(XL913)Byg> PMID:19914232
- Gt(ROSA)26Sor (gene trap ROSA 26, Philippe Soriano): Gt(ROSA)26Sor<tm37(H1/tetO-RNAi:Tafazzin)Arte>/? PMID:21091282
- Jph1 (junctophilin 1): Jph1<tm1Hta>/Jph1<tm1Hta> PMID:11535622
- Kcnj11 (potassium inwardly rectifying channel, subfamily J, member 11): Kcnj11<tm1Sse>/Kcnj11<tm1Sse> PMID:11029282
- Klhl40 (kelch-like 40): Klhl40<tm1(KOMP)Vlcg>/Klhl40<tm1(KOMP)Vlcg> PMID:24960163
- Ky (kyphoscoliosis peptidase): Ky<ky>/Ky<ky> PMID:7864091
- Limch1 (LIM and calponin homology domains 1): Limch1<em1Coop>/Limch1<em1Coop> PMID:36977593
- Map4 (microtubule-associated protein 4): Map4<em1Coop>/Map4<em1Coop> PMID:39473976
- Mstn (myostatin): Mstn<Cmpt>/Mstn<Cmpt> PMID:17267614
- Mtmr14 (myotubularin related protein 14): Mtmr14<tm1Ckq>/Mtmr14<tm1Ckq> PMID:19465920
- Mybpc2 (myosin binding protein C, fast-type): Mybpc2<tm1Ssad>/Mybpc2<tm1Ssad> PMID:33888578
- Myh1 (myosin, heavy polypeptide 1, skeletal muscle, adult): Myh1<tm1Lnwd>/Myh1<tm1Lnwd> PMID:9382868
- Myh4 (myosin, heavy polypeptide 4, skeletal muscle): Myh4<tm1Lnwd>/Myh4<tm1Lnwd> PMID:9382868
- Mylk2 (myosin, light polypeptide kinase 2, skeletal muscle): Mylk2<tm1Jtst>/Mylk2<tm1Jtst> PMID:16299103
- Neb (nebulin): Neb<m1Anu>/Neb<m2Anu> PMID:32066503
- Nos1 (nitric oxide synthase 1, neuronal): Nos1<tm1Plh>/Nos1<tm1Plh> PMID:18852886
- Pdk2 (pyruvate dehydrogenase kinase, isoenzyme 2): Pdk2<tm1Rhar>/Pdk2<tm1Rhar> PMID:21411764
- Ryr1 (ryanodine receptor 1, skeletal muscle): Ryr1<tm1Tno>/Ryr1<tm1Tno> PMID:7515481; Ryr1<tm1.1Dhm>/Ryr1<tm1.1Dhm> PMID:18003898
- Scn4a (sodium channel, voltage-gated, type IV, alpha): Scn4a<tm1Ljh>/Scn4a<+> PMID:18317596; Scn4a<tm1.1Ljh>/Scn4a<+> PMID:18317596; Scn4a<m1Aaa>/Scn4a<+> PMID:25348630
- Sgca (sarcoglycan, alpha (dystrophin-associated glycoprotein)): Sgca<tm1Eeng>/Sgca<tm1Eeng> PMID:12620894
- Slc2a4 (solute carrier family 2 (facilitated glucose transporter), member 4): Slc2a4<tm1Mch>/Slc2a4<tm1Mch> PMID:11788366
- Srl (sarcalumenin): Srl<tm1Hta>/Srl<tm1Hta> PMID:15569689
- Stac3 (SH3 and cysteine rich domain 3): Stac3<tm1a(KOMP)Wtsi>/Stac3<tm1a(KOMP)Wtsi> PMID:23818578
- Sync (syncoilin): Sync<tm1.1Ked>/Sync<tm1.1Ked> PMID:18594912
- Sypl2 (synaptophysin like 2): Sypl2<tm1Hta>/Sypl2<tm1Hta> PMID:10613905
- Trim72 (tripartite motif-containing 72): Trim72<tm1Hta>/Trim72<tm1Hta> PMID:19043407
- Ttn (titin): Ttn<tm1.1Isrd>/Ttn<tm1.1Isrd> PMID:20855473
